establishment of protein localization to membrane (GO:0090150)
Rattus norvegicus, miEAA, GO Annotations indirect mature

microRNAs (3):
rno-miR-1-3p, rno-miR-181d-3p, rno-let-7a-5p
